Gene set: GAK
Species: Homo sapiens
Database: Harmonizome dataset GDSC Cell Line Gene Expression Profiles
Description: cyclin G associated kinase. In all eukaryotes, the cell cycle is governed by cyclin-dependent protein kinases (CDKs), whose activities are regulated by cyclins and CDK inhibitors in a diverse array of mechanisms that involve the control of phosphorylation and dephosphorylation of Ser, Thr or Tyr residues. Cyclins are molecules that possess a consensus domain called the 'cyclin box.' In mammalian cells, 9 cyclin species have been identified, and they are referred to as cyclins A through I. Cyclin G is a direct transcriptional target of the p53 tumor suppressor gene product and thus functions downstream of p53. GAK is an association partner of cyclin G and CDK5. Two transcript variants encoding different isoforms have been found for this gene. [provided by RefSeq, Nov 2013] (NCBI Entrez Gene Database, 2580)
Set type: cell line
Association: gene-cell line associations by differential expression of gene across cell lines
Measurement: gene expression by microarray

High expression (340):
NT5DC3, APEH, AVPI1, ITGA7, APOLD1, PLK3, AHCYL1, NR4A3, AMDHD2, CDK16, CLCN7, TMC6, SEMA4C, RAB4B, BIN3, CD63, DEFB126, SBF1, WFDC1, ATP6V0C, PARVB, QPCTL, UQCRC1, RHOQ, GPX1,
TUSC2, ATP5F1B, ATP6V1F, WBP2, SAMM50, SLC27A3, GSTO1, ATP6V1E1, PGAP6, SFT2D2, HADHB, TUFM, GYS1, GARS1, ATOX1, SLC45A2, HADHA, VPS4A, PLEKHB2, PNKP, PPP6R2, PLA2G15, OGDH, IQCE, CA14,
PMEL, CRYGB, TSPO, ECM1, ABCB8, ARF3, CSPG4, RNF123, ELOB, CYB5R3, MDH1, TBC1D16, MITF, ATP6V0A1, RENBP, ALAS1, SLC31A1, VAT1, PIP4K2A, CPB2, LNPEP, WARS1, KPNA1, HHAT, CHAC1,
TYRP1, ACO2, PACSIN2, TFPT, NBL1, RDH8, UQCRQ, NOX4, NAGA, HEMK1, APOC2, GPR161, LIPE, NIN, PSKH1, FAHD2A, SHTN1, ZC3H13, SH3BP5, TBC1D22A, SLC1A4, NRIP3, MAD1L1, LMF2, HCRTR1,
OR7E156P, TPST1, ATP13A2, RAB27A, ARSA, HSPB2, AP5Z1, HEXB, TTLL1, CSTB, NDUFB8, SCARB1, AP1B1, HS1BP3, TRPV2, TRMU, SHBG, CIDEA, CYP2U1, POMGNT1, GSS, MAD2L1BP, MMP17, LONRF1, OCA2,
PTCRA, CEP170B, TMEM147, CAPG, BUD23, MGAT3, TRPM1, LPXN, SKIC8, PCYT2, HPS1, SYNGR1, RAP1GAP, ACADS, INTS1, MCAT, CRTAP, MORC1, AKT1, FASTKD4, TDRD3, SEMA6A, NANS, SLC16A6, MIPEP,
MDH2, SREBF2, SGCD, CTSK, SEPTIN4, PSMD2, ADAM7, LAMA1, MXRA7, PLOD3, LDHB, CTRB2, NDUFA3, BIRC7, SPRR2B, PI15, THADA, HEXA, PRKD3, NDUFA8, RAB3IL1, MCAM, BCL2L13, DEXI, TARS2,
RANBP10, PSMD8, QPCT, LDB1, SCO2, NR4A1, ATP1B4, NECAB2, IMP4, SLC39A6, AP2S1, ST3GAL4, QDPR, NR1I3, AUP1, HDHD5, S100A1, MLANA, ANKRD28, GPR153, ACY1, COX15, GCDH, SLC5A4, ENTPD6,
WIPI1, TOM1, SPTA1, CCDC22, TMPRSS5, COQ3, SHMT2, TBX10, OPN1SW, TRAK2, HAX1, TIMP2, VAC14, PDHB, MICAL1, SNU13, NDUFS2, PTCD3, ITPKB, SH2D2A, POMP, PLA1A, ANKS1A, OR7E37P, COPS7A,
RAB17, PLXNC1, ADAM11, FBXO7, MYO5A, MRPL52, SNCA, BACE2, HYAL2, SIGLEC9, HTR2B, PMP2, NR5A2, METTL1, ACOT7, PITRM1, ASAH1, ST6GALNAC2, ARHGDIA, CDKL5, VRK3, WDR46, CS, CTNNB1, TESK2,
USP36, ANXA5, STOM, PRKAG1, GK, GK3, HECTD3, RIPOR1, ADIPOR2, DDT, GRIP1, PPP1R15A, SORT1, FABP2, UPP1, PTCD1, MELTF, DERA, SH3TC1, BEST1, GGA1, GPR19, BFAR, RASIP1, RAB33A,
NDUFA9, SEMA5A, GDF15, ERC1, SIGLEC8, M6PR, HSD3B2, G6PC3, AHSP, SCN1B, HOXB13, GPR143, PLEKHA5, PGC, PDHA1, KATNB1, CREM, LIN7B, PRDM12, AGK, FGD1, VPS41, SGSM3, NPY4R, OPRD1,
RGS11, UBB, BFSP2, AP1S1, COPS8, PAEP, FARP2, SOCS3, SMS, MED15, MYH7B, VPS33B, ADCY2, LAMTOR5, NDUFA6, UROD, ADAM23, TAAR2, RGS12, GYG1, SOX10, NDUFB2, PLEKHO2, SLC2A4, ISG20,
GREB1, WDR45, ESYT1, ETNK1, ABHD10, BMP10, P2RX6, ITGB1BP1, NHP2, USP32, HTR7P1, HPS6, PSEN2, ATP6V1H, EXOSC1

Low expression (228):
TRIM52, TUT7, ARAP2, AASDHPPT, PPIG, BRIX1, PUM1, MAP4K5, HELLS, SUMO1, ZCCHC10, ZNF117, ZBTB5, YY1, RBM4, DNTTIP2, ZNF248, EBP, PHKB, THOC2, DOLPP1, CENPQ, BIRC2, ZDHHC6, THUMPD1,
SMC5, CENPS, GNL2, NVL, PNN, LUC7L3, IL22, NUP160, RTN3, MEX3D, TRA2A, DDX10, ARRB2, MTF2, MAP3K4, NUP54, PTMA, RSBN1, CEP83, SENP6, CDC23, DYNLT3, SLC38A1, ELF2, TMEM123,
PSMC6, PHF3, SMC3, SRSF4, RBM39, MAML1, EIF5B, DNAJC2, WDR44, SPCS2, ZNF143, KAT6B, PAX2, TRAPPC2, HNRNPH3, CITED2, RBM7, BPTF, N4BP2L1, MFSD1, TRMT13, DNMT3B, ZNF292, MPHOSPH10, RBM34,
LMNB1, DNAJA1, EIF4A3, ZNF200, RBM8A, SMARCA5, UBXN4, PHIP, SF3B1, RBBP6, SNIP1, CFDP1, SYNCRIP, ANKZF1, GLE1, TOGARAM1, FMR1, ANKRD36B, KLHDC2, HMGB3P1, LDLR, CHIC2, CSPP1, PARP2, THOC6,
MAK, ASXL1, PPWD1, CYP27B1, PIN4, CLP1, MANEA, TLK1, CUL5, MNS1, SRSF3, TPR, USP24, SCAF11, GLUL, IK, CNOT8, LRIG2, OFD1, STRN3, YTHDF1, HNRNPR, ATP5IF1, SREK1, RBBP4,
F8, HIRIP3, THAP12, FBXO42, SMARCE1, RNF138, UPF3B, UBR5, HLA-DRB1, CARF, SUPT16H, CUL4B, RRM1, PSAT1, MBTPS1, SDHD, WAS, RSRC1, SEL1L, ENY2, SNRNP40, FAM32A, DEK, KIF5B, CBFA2T2,
WDHD1, INSIG2, FAM168A, VPS13D, HTATSF1, ABI3BP, CAMK2G, PHGDH, SCCPDH, GOLPH3, PRP4K, PDCD5, SLC49A3, ITGB3BP, GEMIN8, PSMA3, GMPR2, ARID4B, GLMN, HNF1B, SRSF11, ALCAM, HDAC2, NET1, DIDO1,
TTF1, SEC23IP, CEP135, WDR18, CDC7, NHLRC2, PRPF39, PHF10, STAG1, AMD1, SPDL1, TMEM62, CREBBP, IKZF5, HNRNPA0, DCAKD, RPL36AL, PAFAH1B2, DGKA, MOGS, EBAG9, SSB, ZMIZ1, RNF38, DHX15,
ARID1A, CREB1, POLE3, LRRC20, TCP1, PHF2, SRSF1, NAA15, ZFYVE21, HACD2, YTHDC1, RIGI, GSE1, FUBP1, MARK3, RBM25, STAG2, NUCKS1, SLBP, PIM1, NCOA6, ZBTB1, ZNF184, TRANK1, KTN1,
C1RL, PPP1R13L, PPP1R12A
